Compound: XZ9002
Species: Homo sapiens
Database: Probes & Drugs

Targets (4):
- HDAC1 (histone deacetylase 1): cellular pActivity 6.19
- HDAC2 (histone deacetylase 2): cellular pActivity 5.81
- HDAC3 (histone deacetylase 3): cellular pActivity 6.92
- VHL (von Hippel-Lindau tumor suppressor): cellular pActivity 6.92
